NCIH146 LUNG TenPx20
Homo sapiens, Enrichr library CCLE Proteomics 2020

Set type: proteins with high abundance in a cell line or tissue by mass spectrometry
Resource: https://portals.broadinstitute.org/ccle

Genes (878):
ABCA3 ABCB5 ABHD10 ABHD3 ABRACL ABTB3 ACAT2 ACTL6B ADGRL3 ADNP2 AGPAT4 AGTPBP1 AGXT AIP AKR1C4 AKT3 ALCAM ALDH1B1 ALDOB ALG10 ALMS1 AMER2 ANKRA2 ANKRD12 ANKRD26
ANKRD39 ANKS6 AP3B2 APC APIP APPL2 ARB2A ARFGEF3 ARHGAP21 ARHGEF26 ARHGEF37 ARID1B ARID3B ARK2N ARL10 ARL3 ARL6 ARMC8 ARMCX4 ASF1B ASGR1 ASXL2 ATAT1 ATG3 ATG4D
ATL1 ATP1A4 ATP2A3 ATP6V0A1 ATP6V0C ATP6V1A ATP6V1B1 ATP6V1E1 ATP6V1F ATP6V1G2 ATP6V1H ATXN7L3 ATXN7L3B B3GALNT1 B9D1 BACE1 BAG5 BAX BBS2 BCL2 BCL7A BCORL1 BMP7 BRDT BRPF3
BRSK2 BSN BTAF1 C17orf75 C18orf32 C1orf21 C1QL1 C2CD2L C2CD4C C8orf33 C8orf76 CA4 CABIN1 CACFD1 CADM2 CADPS CADPS2 CAMK1D CAMK4 CBFA2T2 CBFA2T3 CC2D2A CCDC167 CCDC28A CCDC61
CCDC71L CCNE2 CCP110 CCSER2 CD200 CD2BP2 CD47 CD7 CD93 CDCA7L CDIPT CDKN2C CELF2 CELF4 CEND1 CEP170 CEP41 CEP97 CFAP298 CFDP1 CHD6 CHD7 CHFR CHGA CHGB
CHI3L1 CHL1 CHMP1B CHMP5 CHN1 CHN2 CHTF18 CILP2 CITED2 CKAP5 CLDN18 CLEC16A CLIP4 CLSTN3 CLVS2 CMAS CMTR1 CNOT6 CNPY3 CNTLN COCH COL6A5 COLEC10 COMMD7 CORO7
CPEB4 CPLX1 CPLX2 CRADD CRAMP1 CRMP1 CTAG1A CTDP1 CUBN CUL9 CYB5R4 CYFIP2 CYTH2 DACH2 DBR1 DCAF16 DCLK1 DCLK2 DCTN5 DCTPP1 DCX DDC DDX11 DENND11 DENND4A
DENND6A DGKB DHPS DHX36 DHX40 DICER1 DIPK2A DISP1 DLGAP4 DLL1 DLL3 DLX1 DLX2 DLX6 DMXL2 DNAJC12 DOP1A DPY30 DPYSL2 DPYSL4 DPYSL5 DSCC1 DSN1 DTD1 DTX3
DUSP19 DUSP22 DVL3 DYM DYNC1I1 DYNC2LI1 DYNLT2B E2F5 EDRF1 EEF1AKMT2 EFHB EIF4E3 ELAPOR2 ELAVL3 ELAVL4 ELF4 ELK1 ELOF1 EMILIN3 EMX1 ENC1 ENO2 ENOX1 ENY2 EPHA7
EPM2A EPM2AIP1 ERI3 ERICH1 ERICH5 ETNK1 ETNK2 EXTL3 F8A1 FABP2 FABP7 FAM111B FAM117B FAM120B FAM133A FAM171A2 FAM204A FAM89B FANCE FBRS FBXL15 FBXL19 FBXL6 FBXO45 FHIP1B
FIG4 FLJ22184 FLT1 FMN2 FOXA2 FOXP2 FREM2 FRYL FSD1 FSD1L FUBP1 FXR1 FXR2 FXYD6 FYN GAB2 GBE1 GCA GCDH GCH1 GDAP1 GDE1 GDI1 GEMIN7 GET3
GFOD1 GID8 GIMAP4 GIT1 GKAP1 GMPS GNAZ GNB5 GNG2 GNG4 GNPTG GPATCH3 GPM6A GPM6B GPRASP2 GPRC5B GRIP1 GRIPAP1 GRP GSK3A GSK3B GSTA2 GSTM2 H1-10 H1-3
HACE1 HAGH HAGHL HAPSTR1 HAUS7 HBS1L HDAC2 HDGFL3 HDHD2 HECA HECTD4 HERC2 HIKESHI HINT3 HIRIP3 HIVEP3 HLTF HMGCR HNRNPDL HNRNPUL2 HOXA10 HOXB7 HOXD11 HOXD13 HP
HPS1 HRC HSP90AB1 HTT ICA1 ID4 IDI1 IFT122 IFT140 IFT22 IFT38 IFT43 IFT52 IFT56 IFT57 IFT70A IFT80 IGFBPL1 IGKC ILRUN IMPA1 ING1 ING4 INHBE INPP4A
INPPL1 INSIG2 INSM1 IP6K1 IQSEC1 IRGQ IRX5 ITFG2 ITGA9 ITIH1 KALRN KATNA1 KATNAL1 KATNB1 KBTBD2 KCNB2 KCNQ1 KCTD12 KCTD16 KCTD8 KDM3A KDM5B KDM5C KDM7A KHDRBS2
KHDRBS3 KIAA0232 KIAA1328 KIDINS220 KIF1A KIF21B KIF24 KIF26A KIF26B KIF2A KIF3A KIF3B KIF3C KIF5A KIF5B KIF5C KLC1 KLC2 KLC4 KLF12 KLHL13 KLHL24 KLHL26 KLHL4 KLHL41
KLHL42 KLHL9 KMT5C L3MBTL3 LAMB4 LATS1 LCMT1 LCOR LIG1 LIN28A LNX1 LONRF2 LRP11 LRRC75A LRRFIP1 LRRIQ1 LRRK2 LSM14B LYSMD1 MACROD2 MAD2L2 MADD MAF1 MAGEA10 MAGEA2
MAGEA6 MAGEB1 MAGEB2 MAGEC2 MANEA MAP1B MAP1LC3B2 MAP2 MAP3K11 MAP3K4 MAP3K7 MAP7D2 MAPK8IP3 MAPKAPK5 MAPRE1 MAPRE2 MAPRE3 MARCKS MARK3 MBD1 MBNL3 MBTD1 MCM2 MCMBP MEF2A
MEP1A MEST MEX3A MEX3B MFAP2 MIB1 MID2 MIER3 MLLT11 MSH3 MSH6 MSL2 MTCL3 MTHFD2L MTMR7 MTURN MYEF2 MYT1 MYT1L N4BP2 NAA80 NACAD NAP1L4 NAP1L5 NAPB
NAPG NARF NAV1 NCALD NCAM2 NCAPH NCKAP5 NCOA1 NCOA2 NCOA7 NDC80 NEBL NECAP1 NEGR1 NELL1 NEURL4 NFIB NFX1 NKIRAS2 NKX2-5 NLRC5 NLRP2 NMT2 NOL4 NOVA1
NSUN6 NTAQ1 NTS NUDCD1 NUDT16L1 NYNRIN OSCP1 OXR1 PACS2 PACSIN1 PAFAH1B3 PAGE2B PAGE5 PAH PAK6 PAN2 PAPLN PBRM1 PBX1 PCBP2 PCDH9 PCDHB11 PCGF5 PCMT1 PCP4L1
PCSK1 PCSK1N PCSK2 PDE1A PDE6D PDK1 PDZRN3 PEG10 PELI1 PELO PEX5L PEX7 PFDN5 PFN2 PGAM2 PGAP1 PGAP4 PGM2L1 PHF21A PHF8 PHYHIPL PI4KAP2 PIAS2 PICK1 PIK3C3
PIP4K2B PIPOX PJA1 PLCE1 PLCXD1 PLEKHG1 PLPP6 PMS2CL PNMA2 POLA1 POLA2 POLE POLI POLR3A POLR3B POLR3F POLR3H POMGNT2 POU2F2 POU3F3 PPAT PPDPF PPFIA1 PPFIA2 PPM1E
PPM1G PPM1H PPP1R14B PPP1R14C PPP5C PRIM1 PRIM2 PRIMPOL PRKAR2B PRKCH PRKX PRMT6 PROC PRPF18 PRPS1 PRPS2 PRTFDC1 PSIP1 PSMG4 PTBP2 PTER PTGR3 PTOV1 PTPDC1 PTPRD
PTPRN2 PTPRZ1 PTS PUDP QDPR R3HCC1 R3HDM1 RAB33A RAB39A RAB39B RAB3A RAB3B RAB3IP RAB6B RABEP1 RABEP2 RAD23A RALBP1 RALGAPA1 RALGAPA2 RALGAPB RAMAC RANBP9 RB1CC1 RBFOX2
RBP1 RCAN1 RCAN3 RCOR2 RECQL REEP1 RELCH RELN REM1 REPS1 RFC2 RFC3 RFC4 RFESD RFX2 RFX3 RGS12 RIC8B RIMS2 RLF RMI2 RNF111 RNFT2 RNGTT RNMT
RNPEPL1 ROBO1 ROCK1 ROGDI RPAIN RTCA RTL1 RTL8A RTL8C RTN3 RTN4 RTTN RUFY3 SAE1 SAMD1 SAMD12 SAMD4B SC5D SCAF8 SCAMP1 SCG2 SCG3 SCGN SCHIP1 SCRN1
SECISBP2 SELENOW SESN1 SETD9 SEZ6 SFMBT1 SGTA SGTB SH2B1 SH3GL2 SHPRH SKIL SKOR1 SLC12A8 SLC25A32 SLC25A52 SLC29A1 SLC4A10 SLC4A8 SLC5A1 SLC8A1 SLCO3A1 SLITRK4 SLX4IP SMARCA4
SMARCC2 SMARCD1 SMC2 SMC4 SMCR8 SMG6 SMOC2 SMUG1 SMYD3 SMYD4 SNAP25 SNCG SNRPD1 SOBP SOCS2 SOS1 SOSTDC1 SOX1 SOX13 SOX2 SOX5 SP4 SP8 SPAST SPC25
SPIDR SPINDOC SPIRE1 SPOCK2 SRGAP1 SRP19 SRSF12 SS18L1 SSBP4 SSX2 ST18 STAG3 STAU2 STK32C STK33 STMN2 STMN3 STMN4 STX1A STXBP5 STXBP5L SUV39H2 SV2A SYN1 SYNGAP1
SYP SYT1 SYT4 TAB2 TADA1 TADA2A TAGLN3 TARBP2 TBC1D16 TBC1D23 TBC1D24 TBC1D31 TBC1D8 TBCB TBCC TBP TBPL1 TCEAL1 TCEAL3 TCEAL4 TCEAL5 TCEAL8 TCEAL9 TEDC1 TENM4
TGIF2LX TIMM17B TLL1 TMC7 TMEM143 TMEM92 TMTC4 TNPO2 TOPBP1 TOX TPD52 TPI1 TRAF3 TRAK2 TRAPPC11 TRAPPC6B TRAPPC8 TRDMT1 TRIM36 TRIM71 TRIR TRNAU1AP TRPM7 TSHZ3 TTBK1
TTC31 TTC39C TTC9 TTI2 TTLL5 TUBA1B TUBA3C TUBB2A TUBB6 TXLNB TXNDC16 TYROBP UBA2 UBE2F UBE3B ULBP2 ULBP3 UNC119 UNC13B UNKL UPF1 USP11 USP13 USP31 USP5
UXT VMA12 VMA22 VPS37B VPS54 VTA1 VWA5B2 WAC WASF1 WDR13 WDR19 WDR24 WDR35 WDR47 WDR7 WEE1 XPO5 XPO6 XPR1 XRCC1 XRN1 YWHAE YWHAZ ZBED1 ZBED5
ZBED8 ZBTB12 ZBTB39 ZBTB45 ZC2HC1A ZCCHC14 ZDHHC16 ZDHHC2 ZDHHC4 ZFAND3 ZFP1 ZIC5 ZNF100 ZNF195 ZNF24 ZNF292 ZNF428 ZNF507 ZNF516 ZNF564 ZNF595 ZNF639 ZNF711 ZNF738 ZNF821
ZNF93 ZXDB ZYG11B
